Organism: Rattus norvegicus
Source: miEAA, miRWalk GO mature

microRNAs (7):
rno-miR-30c-5p rno-miR-30a-5p rno-miR-30b-5p rno-miR-30d-5p rno-miR-30e-5p rno-miR-7a-5p rno-miR-208a-3p

microRNA set: GO0007265 ras protein signal transduction
